Transcription factor: ZNF773 (zinc finger protein 773)
Species: Homo sapiens
Database: TransmiR v3, ChIP-seq

Level 1: binding at a predicted promoter (19):
- hsa-mir-10396a
- hsa-mir-10401
- hsa-mir-12136
- hsa-mir-1302-10
- hsa-mir-1302-3
- hsa-mir-153-1
- hsa-mir-3648-1
- hsa-mir-3648-2
- hsa-mir-4503
- hsa-mir-4793
- hsa-mir-486-1
- hsa-mir-5704
- hsa-mir-626
- hsa-mir-6724-1
- hsa-mir-6724-3
- hsa-mir-6835
- hsa-mir-6859-2
- hsa-mir-7-3
- hsa-mir-7161

Level 2: binding at a promoter supported by high-throughput data (7):
- hsa-mir-1253
- hsa-mir-2909
- hsa-mir-3680-1
- hsa-mir-4485
- hsa-mir-5001
- hsa-mir-636
- hsa-mir-6859-3
